Human papillomavirus type 6b: curated Gene Ontology annotations
Source: UniProt-GOA
Evidence codes: EXP inferred from experiment; IPI physical interaction; ISS sequence or structural similarity

host cell cytoplasm (cellular component, GO:0030430)
- E4 (Protein E4): located in, ISS

host cell nucleus (cellular component, GO:0042025)
- E4: located in, ISS

ATP hydrolysis activity (molecular function, GO:0016887)
- E1 (Replication protein E1): enables, EXP PMID:8290339

protein binding (molecular function, GO:0005515)
- E7 (Protein E7): enables, IPI with UniProtKB:P06400 PMID:16061792; enables, IPI with UniProtKB:Q5T4S7 PMID:16061792; enables, IPI with UniProtKB:P06400 PMID:2153075
- E6 (Protein E6): enables, IPI with UniProtKB:Q05086 PMID:22810586; enables, IPI with UniProtKB:P33993 PMID:9705868
